GO term: formation of radial glial scaffolds
Species: Danio rerio
Database: Gene Ontology annotations
Description: The formation of scaffolds from a radial glial cell. The scaffolds are used as a substrate for the radial migration of cells.
Identifier: GO:0021943
Parent terms: is a cell morphogenesis; part of hindbrain radial glia guided cell migration
Aspect: biological process
Evidence codes: ISS sequence or structural similarity

Genes annotated directly (1):
- arl13b (ARF like GTPase 13B): involved in, ISS
